DDX5 (Homo sapiens): relations recorded in curated interaction databases (part 2 of 2)

DDX5 interacts with PTK6 (IntAct/BioGRID) [PMID 31980649]; RAB11FIP1 (BioGRID) [PMID 35831314]; RAB5IF (IntAct) [PMID 17353931]; RACK1 (IntAct) [PMID 15047060]; RAD50 (BioGRID) [PMID 35831314]; RALY (BioGRID) [PMID 35831314]; RAN (IntAct) [PMID 15047060]; RANBP9 (IntAct/BioGRID) [PMID 27173435, 34383978]; RB1CC1 (BioGRID) [PMID 34226595]; RBBP4 (DIP) [PMID 20080577]; RBBP7 (DIP) [PMID 20080577]; RBFOX2 (IntAct/BioGRID) [PMID 22365833]; RBM10 (IntAct/BioGRID) [PMID 22365833]; RBM14 (BioGRID) [PMID 35271311]; RBM39 (BioGRID) [PMID 28302793, 35271311]; RBM4 (IntAct/BioGRID) [PMID 22365833]; RBM42 (BioGRID) [PMID 35271311]; RBM45 (IntAct/BioGRID) [PMID 26979993]; RBM6 (BioGRID) [PMID 35271311]; RBM8A (BioGRID) [PMID 35271311]; RBMX (BioGRID) [PMID 22939629, 35271311, 35831314]; RBX1 (BioGRID) [PMID 30349055]; RCHY1 (BioGRID) [PMID 34091597]; RDX (BioGRID) [PMID 35831314]; RECQL4 (BioGRID) [PMID 29229926].
DDX5 interacts with RIGI (BioGRID) [PMID 32513696]; RIOK1 (BIND/BioGRID) [PMID 15660129, 21081503]; RIPK3 (IntAct) [PMID 14743216]; RMND5A (IntAct/BioGRID) [PMID 27173435, 29911972]; RNF113A (BioGRID) [PMID 35819319]; RNF123 (BioGRID) [PMID 29676528]; RNF2 (BioGRID) [PMID 24457600, 28111200]; RNF4 (BioGRID) [PMID 29180619]; RNF40 (BioGRID) [PMID 35271311, 35831314]; RNF43 (BioGRID) [PMID 34702444, 35676246]; RNGTT (BIND) [PMID 15660129]; RORC (DIP) [PMID 26675721]; RPA1 (BioGRID) [PMID 24332808]; RPA2 (BioGRID) [PMID 24332808]; RPA3 (BioGRID) [PMID 24332808]; RPL10 (IntAct/BioGRID) [PMID 26496610]; RPL11 (IntAct) [PMID 15047060]; RPL13A (IntAct) [PMID 26184334]; RPL14 (IntAct) [PMID 26184334]; RPL18 (IntAct) [PMID 15047060]; RPL19 (BioGRID) [PMID 22939629]; RPL22 (IntAct) [PMID 15047060]; RPL24 (IntAct) [PMID 26184334]; RPL31 (BioGRID) [PMID 34079125]; RPL39 (BIND) [PMID 15660129].
DDX5 interacts with RPL7 (IntAct) [PMID 15047060, 26184334]; RPL7A (IntAct) [PMID 15047060]; RPLP0 (IntAct) [PMID 15047060]; RPLP1 (IntAct) [PMID 15047060]; RPN1 (IntAct/DIP) [PMID 25210169, 28877994]; RPRD1B (IntAct) [PMID 28877994]; RPS10 (IntAct) [PMID 15047060]; RPS12 (IntAct) [PMID 15047060]; RPS13 (IntAct) [PMID 15047060]; RPS16 (BioGRID) [PMID 22939629, 35271311]; RPS18 (IntAct) [PMID 15047060]; RPS19 (IntAct) [PMID 15047060]; RPS20 (BioGRID) [PMID 22939629]; RPS24 (IntAct) [PMID 15047060]; RPS3 (IntAct) [PMID 26184334]; RPS3A (IntAct) [PMID 15047060]; RPS4X (IntAct) [PMID 15047060, 26184334]; RPS6KB1 (BioGRID) [PMID 35831314]; RPS6KB2 (BioGRID) [PMID 25324306, 30320934]; RPS7 (IntAct) [PMID 15047060]; RPS8 (IntAct) [PMID 15047060, 26184334]; RPS9 (IntAct) [PMID 15047060]; RPSA (IntAct) [PMID 15047060, 28877994]; RRBP1 (IntAct) [PMID 28877994]; RRP1B (IntAct) [PMID 20926688].
DDX5 interacts with RSPRY1 (IntAct) [PMID 28877994]; RTRAF (BioGRID) [PMID 26344197]; RUNX1 (BioGRID) [PMID 28533407]; RUVBL1 (DIP) [PMID 20080577]; RUVBL2 (DIP) [PMID 20080577]; RYBP (BioGRID) [PMID 28111200]; SAFB (IntAct) [PMID 28877994]; SART1 (BioGRID) [PMID 22939629]; SBDS (BioGRID) [PMID 26344197]; SCARNA22 (BioGRID) [PMID 22751105]; SDC4 (IntAct) [PMID 28877994]; SEC13 (IntAct) [PMID 28877994]; SEC23A (IntAct) [PMID 28877994]; SEC23B (IntAct) [PMID 28877994]; SEC24C (IntAct) [PMID 28877994]; SEC63 (BIND) [PMID 15660129]; SEH1L (IntAct) [PMID 28877994]; SEMA7A (IntAct) [PMID 28877994]; SEPHS1 (IntAct) [PMID 28877994]; SEPTIN2 (IntAct) [PMID 28877994]; SEPTIN7 (IntAct) [PMID 28877994]; SERPINH1 (IntAct) [PMID 28877994]; SET (IntAct) [PMID 28877994]; SETD1A (IntAct/BioGRID) [PMID 28877994, 29474905]; SF1 (IntAct) [PMID 26420826, 28877994].
DDX5 interacts with SF3A1 (BioGRID) [PMID 22939629, 35271311]; SF3A2 (IntAct/BioGRID) [PMID 17332742]; SF3B1 (BioGRID/HPRD) [PMID 15848144, 35271311]; SF3B3 (BioGRID/HPRD) [PMID 15848144, 22939629]; SFN (BioGRID) [PMID 17361185]; SFPQ (IntAct/BioGRID/HPRD) [PMID 15848144, 28877994, 35831314]; SGF29 (IntAct) [PMID 28877994]; SGK1 (BIND) [PMID 15660129]; SGK2 (IntAct/BioGRID) [PMID 25852190]; SGTA (IntAct) [PMID 28877994]; SH3GL1 (IntAct) [PMID 28877994]; SH3KBP1 (IntAct) [PMID 28877994]; SHC1 (BioGRID) [PMID 19380743]; SHKBP1 (IntAct) [PMID 28877994]; SIPA1L3 (IntAct) [PMID 28877994]; SKI (BioGRID) [PMID 25670202]; SLBP (IntAct) [PMID 28877994]; SLC26A4-AS1 (BioGRID) [PMID 32939012]; SMAD1 (IntAct/DIP) [PMID 18548003]; SMAD3 (IntAct/DIP/BioGRID/HPRD) [PMID 15464984, 18548003, 19917253]; SMAD5 (IntAct/DIP) [PMID 18548003]; SMARCA4 (IntAct/BioGRID) [PMID 17011493, 30459231]; SMARCAD1 (BioGRID) [PMID 21549307]; SMN1 (IntAct/BioGRID) [PMID 19928837, 28877994]; SMN2 (IntAct/BioGRID) [PMID 19928837, 28877994].
DDX5 interacts with SMTN (IntAct) [PMID 28877994]; SMURF1 (BioGRID) [PMID 23184937]; SNAI1 (BioGRID) [PMID 29331416]; SNCG (IntAct) [PMID 17353931]; SNRNP200 (HPRD) [PMID 15848144]; SNRNP40 (BioGRID) [PMID 37689310]; SNRNP70 (IntAct/BioGRID) [PMID 28877994, 29802200]; SNRPA (BioGRID) [PMID 35271311, 35831314]; SNRPA1 (BioGRID/HPRD) [PMID 15848144, 22939629]; SNRPB (BioGRID) [PMID 35271311]; SNRPC (BioGRID) [PMID 29884807, 35271311]; SNRPD1 (BioGRID) [PMID 22939629]; SNRPD2 (BioGRID) [PMID 22939629]; SNRPF (BioGRID) [PMID 35271311]; SNW1 (IntAct/BioGRID) [PMID 20467437, 22939629, 26344197, 28877994]; SNX3 (BIND) [PMID 15660129]; SNX9 (IntAct) [PMID 28877994]; SORBS1 (IntAct) [PMID 28877994]; SORBS2 (IntAct) [PMID 28877994]; SOX2 (BioGRID) [PMID 21280222]; SP1 (IntAct/BioGRID) [PMID 20195357]; SPINT1 (IntAct) [PMID 28877994]; SPOP (BioGRID) [PMID 32905556]; SPRTN (BioGRID) [PMID 23254330]; SPTAN1 (IntAct) [PMID 28877994].
DDX5 interacts with SPTBN1 (IntAct) [PMID 28877994]; SQSTM1 (IntAct/BioGRID) [PMID 28877994, 30281815]; SRC (IntAct) [PMID 28877994]; SRP14 (BioGRID) [PMID 22939629]; SRPK1 (IntAct/BioGRID) [PMID 25852190, 32707033, 35831314]; SRPK2 (IntAct/BioGRID) [PMID 32707033]; SRRM1 (BioGRID) [PMID 16159877, 26344197]; SRRM2 (IntAct/BioGRID) [PMID 16159877, 22939629, 26184334, 28877994]; SRRT (IntAct) [PMID 28877994]; SRSF1 (DIP/BioGRID/HPRD) [PMID 15848144, 22939629, 25210169]; SSB (BioGRID) [PMID 35831314]; SSR1 (IntAct) [PMID 28877994]; SSRP1 (IntAct/BioGRID) [PMID 15047060, 35271311]; STAG2 (BioGRID) [PMID 31010829]; STAU1 (IntAct/BioGRID) [PMID 23125841, 29374155]; STIP1 (BioGRID) [PMID 33239621]; STK24 (IntAct/BioGRID) [PMID 17353931]; STK4 (IntAct) [PMID 23386615]; STOML2 (IntAct) [PMID 28877994]; STON2 (IntAct) [PMID 28877994]; SUMO2 (BioGRID) [PMID 32786267]; SUPT5H (BioGRID) [PMID 35271311]; SUZ12 (BioGRID) [PMID 24457600, 27338022, 33754075]; SYN1 (BioGRID) [PMID 22939629]; SYNCRIP (BioGRID) [PMID 22939629, 26344197].
DDX5 interacts with TADA2A (BioGRID) [PMID 20508642]; TAF1 (BIND) [PMID 12808131]; TAF15 (BioGRID) [PMID 29884807, 35831314]; TARDBP (IntAct/BioGRID) [PMID 20020773, 32814053, 35831314]; TBP (IntAct/BioGRID) [PMID 17011493]; TBX5 (BioGRID) [PMID 35182466]; TCEA1 (BioGRID) [PMID 17643375]; TCF4 (BioGRID) [PMID 35604033]; TCOF1 (HPRD) [PMID 15848144]; TCP1 (BioGRID) [PMID 35831314]; TFCP2 (IntAct/BioGRID) [PMID 20195357, 31501420]; TFEB (BIND) [PMID 15660129]; TGFB1 (BioGRID) [PMID 27684187]; THRAP3 (BioGRID) [PMID 22939629]; THUMPD3 (BioGRID) [PMID 35831314]; TMPO (BioGRID) [PMID 28902428]; TNF (BIND/BioGRID) [PMID 15660129, 27545878]; TNFAIP3 (BIND) [PMID 15660129]; TNIK (IntAct) [PMID 31413325]; TNIP2 (BioGRID) [PMID 27609421]; TNK1 (IntAct/BioGRID) [PMID 25852190]; TNNT1 (IntAct/BioGRID) [PMID 21900206]; TNPO1 (IntAct) [PMID 15047060]; TOB1 (IntAct) [PMID 18377426]; TOP1 (IntAct/BioGRID/HPRD) [PMID 15848144, 35271311].
DDX5 interacts with TOP2A (HPRD) [PMID 15848144]; TP53 (BIND/IntAct/DIP/BioGRID/HPRD) [PMID 15660129, 19626115, 20818423, 23443559, 24219989, 25144556 and 2 more]; TRAF1 (IntAct) [PMID 14743216]; TRERF1 (BIND) [PMID 15660129]; TRIM25 (BioGRID) [PMID 29117863, 32939012, 36012594]; TRIM28 (BioGRID) [PMID 25882849, 29955894, 35549637, 35831314]; TRIM31 (BioGRID) [PMID 34650049]; TRIM67 (BioGRID) [PMID 36215168]; TRIP4 (BioGRID) [PMID 27684187]; TRMT10C (IntAct) [PMID 18984158]; TRMT6 (BioGRID) [PMID 26344197]; TUBA1A (IntAct) [PMID 15047060]; TUBB (IntAct) [PMID 15047060]; TUBGCP3 (BioGRID) [PMID 23443559]; TYK2 (IntAct/BioGRID) [PMID 25852190]; U2AF1 (BioGRID) [PMID 22939629]; U2AF2 (BioGRID) [PMID 22939629, 26641092]; UBB (IntAct) [PMID 15047060]; UBE2I (BioGRID) [PMID 19596686]; UCHL3 (BioGRID) [PMID 30559450]; UFL1 (BioGRID) [PMID 32807901]; ULBP3 (BIND) [PMID 15660129]; UNK (BioGRID) [PMID 25737280]; UPF1 (BioGRID) [PMID 26344197]; USE1 (IntAct) [PMID 19369418].
DDX5 interacts with USP11 (BioGRID) [PMID 36490346]; USP14 (BioGRID) [PMID 30425250]; USP7 (BioGRID) [PMID 36243803]; VCAM1 (IntAct/BioGRID) [PMID 19738201, 22623428]; VCP (BioGRID) [PMID 35562734]; VDAC1 (IntAct) [PMID 15047060]; VDAC2 (IntAct) [PMID 15047060]; VDAC3 (IntAct) [PMID 15047060]; VHL (IntAct/BioGRID) [PMID 17353931, 21942715]; VIM (IntAct) [PMID 15047060]; VIRMA (BioGRID) [PMID 29507755]; VRK1 (BioGRID) [PMID 28927264]; VTN (BioGRID) [PMID 22939629]; WBP11 (IntAct/BioGRID) [PMID 22365833]; WDR4 (BioGRID) [PMID 22863883]; WDR5 (BioGRID) [PMID 33022573]; WDR77 (BioGRID) [PMID 28977470]; WRNIP1 (BIND) [PMID 15660129]; WTAP (IntAct/BioGRID) [PMID 29507755]; WWP2 (BioGRID) [PMID 25071155, 31048545]; XPO1 (BioGRID) [PMID 26673895]; XRCC4 (BioGRID) [PMID 22939629]; XRCC5 (DIP) [PMID 20080577]; XRCC6 (DIP/BioGRID) [PMID 20080577, 30585729]; YAP1 (BioGRID) [PMID 31501420].
DDX5 interacts with YBX1 (IntAct) [PMID 15047060, 22118625]; YPEL5 (IntAct/BioGRID) [PMID 27173435]; YWHAG (IntAct) [PMID 17353931]; YY1 (IntAct/BioGRID) [PMID 22210892, 23531880]; ZBTB18 (IntAct) [PMID 35800763]; ZC3H18 (IntAct/BioGRID) [PMID 29298432]; ZEB1 (BioGRID) [PMID 34462429]; ZFP36L2 (BioGRID) [PMID 29449217]; ZFR (BioGRID) [PMID 35271311, 35831314]; ZFYVE21 (BioGRID) [PMID 20890123]; ZNF217 (BioGRID) [PMID 27684187]; ZNF326 (BioGRID) [PMID 35271311]; ZNF335 (IntAct) [PMID 19131338]; ZRANB1 (BioGRID) [PMID 35944360]; ZWINT (IntAct/BioGRID) [PMID 20360068].
DDX5 is in a complex with ACIN1 (CORUM) [PMID 12226669]; ALYREF (CORUM) [PMID 11991638, 12226669]; AQR (CORUM) [PMID 11991638, 12226669]; BCAS2 (CORUM) [PMID 12226669]; BUD13 (CORUM) [PMID 12226669]; BUD31 (CORUM) [PMID 12226669]; CACTIN (CORUM) [PMID 11991638, 12226669]; CD2BP2 (CORUM) [PMID 12226669]; CDC40 (CORUM) [PMID 11991638, 12226669]; CDC5L (CORUM) [PMID 11991638, 12226669]; CDK12 (CORUM) [PMID 12226669]; CFAP20 (CORUM) [PMID 12226669]; CIRBP (CORUM) [PMID 12226669]; CPSF6 (CORUM) [PMID 12226669]; CRNKL1 (CORUM) [PMID 11991638, 12226669]; CTNNB1 (CORUM) [PMID 28751441]; CTNNBL1 (CORUM) [PMID 12226669]; CWC15 (CORUM) [PMID 11991638, 12226669]; CWC22 (CORUM) [PMID 11991638, 12226669]; CWC27 (CORUM) [PMID 11991638]; DDX1 (CORUM) [PMID 15531877]; DDX17 (CORUM) [PMID 12226669, 15531877, 17765891]; DDX23 (CORUM) [PMID 11991638, 12226669]; DDX39B (CORUM) [PMID 12226669]; DDX3X (CORUM) [PMID 12226669, 15531877].
DDX5 is in a complex with DDX41 (CORUM) [PMID 11991638, 12226669]; DDX46 (CORUM) [PMID 12226669]; DGCR8 (CORUM) [PMID 15531877, 17765891]; DHX15 (CORUM) [PMID 12226669, 15531877]; DHX16 (CORUM) [PMID 12226669]; DHX35 (CORUM) [PMID 11991638]; DHX38 (CORUM) [PMID 11991638, 12226669]; DHX8 (CORUM) [PMID 11991638, 12226669]; DHX9 (CORUM) [PMID 12226669, 17765891]; DNAJC8 (CORUM) [PMID 12226669]; DROSHA (CORUM) [PMID 15531877]; EFTUD2 (CORUM) [PMID 11991638, 12226669]; EIF4A3 (CORUM) [PMID 11991638, 12226669]; ESS2 (CORUM) [PMID 11991638, 12226669]; EWSR1 (CORUM) [PMID 15531877]; FRG1 (CORUM) [PMID 11991638]; FUS (CORUM) [PMID 15531877, 17765891]; GPATCH1 (CORUM) [PMID 11991638]; HDGF (CORUM) [PMID 28751441]; HNRNPA1 (CORUM) [PMID 11991638]; HNRNPA2B1 (CORUM) [PMID 11991638]; HNRNPA3 (CORUM) [PMID 11991638]; HNRNPC (CORUM) [PMID 11991638]; HNRNPDL (CORUM) [PMID 15531877]; HNRNPF (CORUM) [PMID 11991638].
DDX5 is in a complex with HNRNPH1 (CORUM) [PMID 11991638, 15531877, 17765891]; HNRNPK (CORUM) [PMID 11991638]; HNRNPM (CORUM) [PMID 11991638, 15531877]; HNRNPR (CORUM) [PMID 11991638, 17765891]; HNRNPU (CORUM) [PMID 11991638, 15531877, 17765891]; HNRNPUL1 (CORUM) [PMID 15531877]; HSPA5 (CORUM) [PMID 17765891]; HTATSF1 (CORUM) [PMID 12226669]; IGF2BP3 (CORUM) [PMID 12226669]; IK (CORUM) [PMID 12226669]; ILF2 (CORUM) [PMID 15531877]; ILF3 (CORUM) [PMID 15531877, 17765891]; ISY1 (CORUM) [PMID 11991638, 12226669]; LSM2 (CORUM) [PMID 11991638, 12226669]; LSM3 (CORUM) [PMID 11991638, 12226669]; LSM4 (CORUM) [PMID 12226669]; LSM6 (CORUM) [PMID 12226669]; LSM7 (CORUM) [PMID 12226669]; LUC7L3 (CORUM) [PMID 12226669]; MAGOH (CORUM) [PMID 11991638, 12226669]; MFAP1 (CORUM) [PMID 12226669]; MOV10 (CORUM) [PMID 12226669]; MTREX (CORUM) [PMID 11991638, 12226669]; NCBP1 (CORUM) [PMID 12226669]; NCBP2 (CORUM) [PMID 12226669].
DDX5 is in a complex with NCL (CORUM) [PMID 17765891]; NONO (CORUM) [PMID 16373496]; NUDT21 (CORUM) [PMID 12226669]; PABPC1 (CORUM) [PMID 11991638, 12226669]; PAXBP1 (CORUM) [PMID 12226669]; PLRG1 (CORUM) [PMID 11991638, 12226669]; PNN (CORUM) [PMID 11991638]; PPIE (CORUM) [PMID 11991638, 12226669]; PPIH (CORUM) [PMID 12226669]; PPIL1 (CORUM) [PMID 11991638, 12226669]; PPIL2 (CORUM) [PMID 12226669]; PPIL3 (CORUM) [PMID 11991638, 12226669]; PPM1G (CORUM) [PMID 12226669]; PPWD1 (CORUM) [PMID 11991638, 12226669]; PRP4K (CORUM) [PMID 11991638, 12226669]; PRPF18 (CORUM) [PMID 12226669]; PRPF19 (CORUM) [PMID 11991638, 12226669]; PRPF3 (CORUM) [PMID 12226669]; PRPF31 (CORUM) [PMID 12226669]; PRPF4 (CORUM) [PMID 12226669]; PRPF40A (CORUM) [PMID 12226669]; PRPF6 (CORUM) [PMID 11991638, 12226669]; PRPF8 (CORUM) [PMID 11991638, 12226669]; PUF60 (CORUM) [PMID 12226669]; RALY (CORUM) [PMID 11991638, 15531877].
DDX5 is in a complex with RBM15 (CORUM) [PMID 12226669]; RBM17 (CORUM) [PMID 12226669]; RBM22 (CORUM) [PMID 11991638, 12226669]; RBM25 (CORUM) [PMID 12226669]; RBM39 (CORUM) [PMID 12226669]; RBM8A (CORUM) [PMID 11991638, 12226669]; RBMX (CORUM) [PMID 11991638]; RNPS1 (CORUM) [PMID 12226669]; SART1 (CORUM) [PMID 11991638, 12226669]; SF1 (CORUM) [PMID 12226669]; SF3A1 (CORUM) [PMID 11991638, 12226669]; SF3A2 (CORUM) [PMID 11991638, 12226669]; SF3A3 (CORUM) [PMID 11991638, 12226669]; SF3B1 (CORUM) [PMID 11991638, 12226669]; SF3B2 (CORUM) [PMID 11991638, 12226669]; SF3B3 (CORUM) [PMID 11991638, 12226669]; SF3B4 (CORUM) [PMID 12226669]; SF3B6 (CORUM) [PMID 12226669]; SFPQ (CORUM) [PMID 16373496]; SLU7 (CORUM) [PMID 11991638, 12226669]; SMNDC1 (CORUM) [PMID 12226669]; SMU1 (CORUM) [PMID 12226669]; SNRNP200 (CORUM) [PMID 11991638, 12226669]; SNRNP27 (CORUM) [PMID 12226669]; SNRNP40 (CORUM) [PMID 11991638, 12226669].
DDX5 is in a complex with SNRNP70 (CORUM) [PMID 12226669]; SNRPA (CORUM) [PMID 12226669, 16373496]; SNRPA1 (CORUM) [PMID 11991638, 12226669]; SNRPB (CORUM) [PMID 11991638, 12226669]; SNRPB2 (CORUM) [PMID 11991638, 12226669]; SNRPC (CORUM) [PMID 12226669]; SNRPD1 (CORUM) [PMID 11991638, 12226669]; SNRPD2 (CORUM) [PMID 11991638, 12226669]; SNRPD3 (CORUM) [PMID 11991638, 12226669]; SNRPE (CORUM) [PMID 11991638, 12226669]; SNRPF (CORUM) [PMID 11991638, 12226669]; SNRPG (CORUM) [PMID 11991638, 12226669]; SNU13 (CORUM) [PMID 12226669]; SNW1 (CORUM) [PMID 11991638, 12226669]; SPEN (CORUM) [PMID 12226669]; SRPK1 (CORUM) [PMID 15531877]; SRRM1 (CORUM) [PMID 11991638, 12226669]; SRRM2 (CORUM) [PMID 11991638, 12226669]; SRRT (CORUM) [PMID 12226669]; SRSF1 (CORUM) [PMID 11991638, 12226669]; SRSF11 (CORUM) [PMID 12226669]; SRSF2 (CORUM) [PMID 12226669]; SRSF3 (CORUM) [PMID 12226669]; SRSF4 (CORUM) [PMID 12226669]; SRSF5 (CORUM) [PMID 12226669].
DDX5 is in a complex with SRSF6 (CORUM) [PMID 12226669]; SRSF7 (CORUM) [PMID 12226669]; SRSF9 (CORUM) [PMID 12226669]; SYF2 (CORUM) [PMID 11991638, 12226669]; SYNCRIP (CORUM) [PMID 11991638]; TAF15 (CORUM) [PMID 15531877]; TARDBP (CORUM) [PMID 15531877]; TCERG1 (CORUM) [PMID 12226669]; TFIP11 (CORUM) [PMID 11991638, 12226669]; THOC1 (CORUM) [PMID 12226669]; THOC2 (CORUM) [PMID 12226669]; THOC3 (CORUM) [PMID 12226669]; THOC5 (CORUM) [PMID 12226669]; THOC6 (CORUM) [PMID 12226669]; THOC7 (CORUM) [PMID 12226669]; TRA2B (CORUM) [PMID 12226669]; TRIR (CORUM) [PMID 12226669]; TXNL4A (CORUM) [PMID 12226669]; U2AF1 (CORUM) [PMID 11991638, 12226669]; U2AF2 (CORUM) [PMID 12226669]; U2SURP (CORUM) [PMID 12226669]; USP39 (CORUM) [PMID 12226669]; VIRMA (CORUM) [PMID 12226669]; WBP11 (CORUM) [PMID 12226669]; WDR83 (CORUM) [PMID 11991638].
DDX5 is in a complex with WTAP (CORUM) [PMID 12226669]; XAB2 (CORUM) [PMID 11991638, 12226669]; ZCCHC8 (CORUM) [PMID 11991638]; ZNF207 (CORUM) [PMID 12226669].